microRNA set: GAGUGUG
Species: Mus musculus
Database: miEAA, miRBase Seed family mature

microRNAs (1):
- mmu-miR-574-5p
